Phenotype: chemical compound accumulation: increased (succinate(1-))
Species: Saccharomyces cerevisiae S288C
Database: Saccharomyces Genome Database phenotype annotations
Parent terms: is a chemical compound accumulation: increased

Genes whose perturbation gives this phenotype (2):
- DLD3 (D-lactate dehydrogenase): null, classical genetics, slight increase in extracellular levels of succinate PMID:26774271
- CDC48 (AAA family ATPase CDC48): conditional, classical genetics, 1.6-fold increase in succinate relative to wt PMID:36761826
